Phenotype: antimonite hypersensitivity
Species: Caenorhabditis elegans
Database: WormBase phenotype annotations
Description: Animals respond to antimonite at a lower concentration or a shorter exposure compared to control animals.
Identifier: WBPhenotype:0002220
Parent terms: is a antimony hypersensitive

Genes whose perturbation gives this phenotype (1):
- asna-1 (ATPase asna-1): (allele) WBPaper00029261
